Organism: Schizosaccharomyces pombe
Source: PomBase single-locus phenotype annotations

Genes whose perturbation gives this phenotype (1):
- bgs4 (cell wall and secondary septum 1,6 branched 1,3-beta-glucan synthase catalytic subunit Bgs4): pbr1-6 (amino_acid_mutation, Not assayed or wild type, cell growth assay) PMID:21115488; pbr1-8 (amino_acid_mutation, Not assayed or wild type, cell growth assay) PMID:21115488

Phenotype: resistance to pneumocandin B0
An increased chemical resistance phenotype observed in the vegetative growth phase of the life cycle in which cells grow in the presence of a higher concentration of pneumocandin B0 than normal.
Identifier: FYPO:0005151
Synonyms: resistance to pneumocandin B0 during vegetative growth; resistant to pneumocandin B0
Parent terms: is a increased resistance to chemical during vegetative growth
